Set: modulation by host of viral process
Species: Homo sapiens
Database: Harmonizome dataset GO Biological Process Annotations 2015
Description: A process in which a host organism modulates the frequency, rate or extent of any of a process being mediated by a virus with which it is infected. (Gene Ontology, GO_0044788)
Link: http://amigo.geneontology.org/amigo/term/GO:0044788
Set type: biological process

Genes (11):
- LTF (lactotransferrin)
- PTX3 (pentraxin 3)
- PRKN (parkin RBR E3 ubiquitin protein ligase)
- TBC1D20 (TBC1 domain family member 20)
- VAPA (VAMP associated protein A)
- PPIB (peptidylprolyl isomerase B)
- APCS (amyloid P component, serum)
- YTHDC2 (YTH N6-methyladenosine RNA binding protein C2)
- APOE (apolipoprotein E)
- CCNK (cyclin K)
- PC (pyruvate carboxylase)
